Abnormality of the lymphatic system
Homo sapiens, Human Phenotype Ontology gene annotations

An anomaly of the lymphatic system, a network of lymphatic vessels that carry a clear fluid called lymph unidirectionally towards either the right lymphatic duct or the thoracic duct, which in turn drain into the right and left subclavian veins respectively.

Identifier: HP:0100763
Parent terms: is a Abnormality of the vasculature; is a Abnormality of the immune system
Child terms with annotated genes: Abnormal thymus morphology (57); Abnormality of the spleen (659); Abnormal lymph node morphology (277); Abnormal pulmonary lymphatics (5); Lymphangioma (11); Abnormality of the tonsils (46); Abnormal lymphatic vessel morphology (18)
Further genes annotated only to more specific terms: 788

Genes with this phenotype in their diseases (34):
- SOS2 (SOS Ras/Rho guanine nucleotide exchange factor 2): Noonan syndrome (ORPHA:648, frequent)
- MGMT (O-6-methylguanine-DNA methyltransferase): Familial melanoma (ORPHA:618, frequent)
- CDC42 (cell division cycle 42): Takenouchi-Kosaki syndrome (ORPHA:487796, occasional)
- MC1R (melanocortin 1 receptor): Familial melanoma (ORPHA:618, frequent)
- RRAS2 (RAS related 2): Noonan syndrome (ORPHA:648, frequent)
- MAP2K2 (mitogen-activated protein kinase kinase 2): Neurofibromatosis-Noonan syndrome (ORPHA:638, frequent)
- BTK (Bruton tyrosine kinase): X-linked agammaglobulinemia (ORPHA:47, very frequent)
- TSC1 (TSC complex subunit 1): Lymphangioleiomyomatosis (ORPHA:538, very frequent)
- PTPN11 (protein tyrosine phosphatase non-receptor type 11): Noonan syndrome (ORPHA:648, frequent)
- CDKN2A (cyclin dependent kinase inhibitor 2A): Familial melanoma (ORPHA:618, frequent)
- TERT (telomerase reverse transcriptase): Familial melanoma (ORPHA:618, frequent)
- RASA2 (RAS p21 protein activator 2): Noonan syndrome (ORPHA:648, frequent)
- KRAS (KRas proto-oncogene, GTPase): Noonan syndrome (ORPHA:648, frequent)
- PIK3CA (phosphatidylinositol-4,5-bisphosphate 3-kinase catalytic subunit alpha): Hemihyperplasia-multiple lipomatosis syndrome (ORPHA:276280, occasional)
- MRAS (muscle RAS oncogene homolog): Noonan syndrome (ORPHA:648, frequent)
- LZTR1 (leucine zipper like post translational regulator 1): Noonan syndrome (ORPHA:648, frequent)
- NF1 (neurofibromin 1): Neurofibromatosis-Noonan syndrome (ORPHA:638, frequent)
- SOS1 (SOS Ras/Rac guanine nucleotide exchange factor 1): Noonan syndrome (ORPHA:648, frequent)
- SOX18 (SRY-box transcription factor 18): Hypotrichosis-lymphedema-telangiectasia-renal defect syndrome (ORPHA:69735, very frequent)
- CDK4 (cyclin dependent kinase 4): Familial melanoma (ORPHA:618, frequent)
- CDKN2B (cyclin dependent kinase inhibitor 2B): Familial melanoma (ORPHA:618, frequent)
- POT1 (protection of telomeres 1): Familial melanoma (ORPHA:618, frequent)
- RIT1 (Ras like without CAAX 1): Noonan syndrome (ORPHA:648, frequent)
- CBL (Cbl proto-oncogene): Noonan syndrome (ORPHA:648, frequent)
- RRAS (RAS related): Noonan syndrome (ORPHA:648, frequent)
- RAF1 (Raf-1 proto-oncogene, serine/threonine kinase): Noonan syndrome (ORPHA:648, frequent)
- TERF2IP (TERF2 interacting protein): Familial melanoma (ORPHA:618, frequent)
- NRAS (NRAS proto-oncogene, GTPase): Noonan syndrome (ORPHA:648, frequent)
- MITF (melanocyte inducing transcription factor): Familial melanoma (ORPHA:618, frequent)
- ACD (ACD shelterin complex subunit and telomerase recruitment factor): Familial melanoma (ORPHA:618, frequent)
- BRAF (B-Raf proto-oncogene, serine/threonine kinase): Noonan syndrome (ORPHA:648, frequent)
- SPRED2 (sprouty related EVH1 domain containing 2): Noonan syndrome (ORPHA:648, frequent)
- BAP1 (BRCA1 associated deubiquitinase 1): Familial melanoma (ORPHA:618, frequent)
- TSC2 (TSC complex subunit 2): Lymphangioleiomyomatosis (ORPHA:538, very frequent)
